Set: PMC10363146-41598 2023 38681 MOESM1 ESM.pdf-467-CSNK2A2 CSNK2A2
Species: Homo sapiens
Database: Enrichr library Rummagene kinases
Study: PMC10363146
Set type: gene sets mined from supplementary tables of open-access papers
Resource: https://rummagene.com/

Genes (26):
EDEM1, TP53INP2, HFE, NLRP12, CALHM6, SMARCD1, CXCL2, CXCL1, MYO1F, FKBP11, MCAM, TENT5A, PTX3, TLR9, NIBAN3, FOXI3, ARHGEF38, MFRP, CXCL3, EMP1, CNIH2, MTNR1A, ZNF263, ANO9, FOXO3,
IGFBPL1
